Organism: Mus musculus
Source: Alliance of Genome Resources disease annotations
Evidence codes: IEA electronic annotation; TAS traceable author statement

Associated genes (1):
- Dnmt3a (DNA methyltransferase 3A): implicated, TAS (Dnmt3a<tm1.1Rlvn>) PMID:38522809; TAS (Dnmt3a<tm1.1Rlvn>) PMID:37952155; TAS (Dnmt3a<tm1.1Rlvn>) PMID:34315901; 2 more | implicated via orthology, IEA based on DNMT3A (Hsa)

Disease: Tatton-Brown-Rahman syndrome
A syndromic intellectual disability characterized by tall stature, a distinctive facial appearance, and impaired intellectual development that has material basis in heterozygous mutation in the DNMT3A gene on chromosome 2p23.3.
Identifier: DOID:0112339
Synonyms: DNMT3A overgrowth syndrome; DOS; Tatton-Brown-Rahman overgrowth syndrome; TBRS
Parent terms: is a autosomal dominant disease; is a syndromic intellectual disability; is a syndrome; is a Gigantism; is a Growth Disorders
